Organism: Homo sapiens
Source: Enrichr library Rare Diseases GeneRIF Gene Lists
Set type: genes associated with a disease
Resource: https://www.ncbi.nlm.nih.gov/gene/about-generif

Genes (111):
- CASP8 (caspase 8)
- IL1A (interleukin 1 alpha)
- MIR335 (microRNA 335)
- F2R (coagulation factor II thrombin receptor)
- PAX2 (paired box 2)
- TYMP (thymidine phosphorylase)
- GPLD1 (glycosylphosphatidylinositol specific phospholipase D1)
- PGR (progesterone receptor)
- ZIC2 (Zic family zinc finger 2)
- CCNE1 (cyclin E1)
- HIF1A (hypoxia inducible factor 1 subunit alpha)
- MMP2 (matrix metallopeptidase 2)
- TK1 (thymidine kinase 1)
- TMEM97 (transmembrane protein 97)
- CCND1 (cyclin D1)
- EPHX1 (epoxide hydrolase 1)
- APC (APC regulator of Wnt signaling pathway)
- JUN (Jun proto-oncogene, AP-1 transcription factor subunit)
- CHEK2 (checkpoint kinase 2)
- GSTP1 (glutathione S-transferase pi 1)
- SOHLH2 (spermatogenesis and oogenesis specific basic helix-loop-helix 2)
- TGFB1 (transforming growth factor beta 1)
- WT1 (WT1 transcription factor)
- PALB2 (partner and localizer of BRCA2)
- KLK5 (kallikrein related peptidase 5)
- OSMR (oncostatin M receptor)
- PLAGL1 (PLAG1 like zinc finger 1)
- NKX2-1 (NK2 homeobox 1)
- RAN (RAN, member RAS oncogene family)
- CDH1 (cadherin 1)
- IL6 (interleukin 6)
- FANCA (FA complementation group A)
- MIR486-1 (microRNA 486-1)
- SOX4 (SRY-box transcription factor 4)
- HFE (homeostatic iron regulator)
- RHBDF2 (rhomboid 5 homolog 2)
- ARMC8 (armadillo repeat containing 8)
- SERPINB5 (serpin family B member 5)
- CD200 (CD200 molecule)
- SMAD4 (SMAD family member 4)
- STAT3 (signal transducer and activator of transcription 3)
- PNPLA2 (patatin like domain 2, triacylglycerol lipase)
- SKP2 (S-phase kinase associated protein 2)
- TSC22D3 (TSC22 domain family member 3)
- MMP9 (matrix metallopeptidase 9)
- GRN (granulin precursor)
- MLLT11 (MLLT11 transcription factor 7 cofactor)
- RASSF1 (Ras association domain family member 1)
- PTK2 (protein tyrosine kinase 2)
- SET (SET nuclear proto-oncogene)
- SERPINA1 (serpin family A member 1)
- CCND3 (cyclin D3)
- BRAF (B-Raf proto-oncogene, serine/threonine kinase)
- MGMT (O-6-methylguanine-DNA methyltransferase)
- GSTM1 (glutathione S-transferase mu 1)
- TP53 (tumor protein p53)
- TIMP1 (TIMP metallopeptidase inhibitor 1)
- RAD52 (RAD52 DNA repair protein)
- PHB1 (prohibitin 1)
- VHL (von Hippel-Lindau tumor suppressor)
- OSM (oncostatin M)
- BRCA1 (BRCA1 DNA repair associated)
- TERT (telomerase reverse transcriptase)
- CDKN2A (cyclin dependent kinase inhibitor 2A)
- ELAVL1 (ELAV like RNA binding protein 1)
- VTCN1 (V-set domain containing T cell activation inhibitor 1)
- RUNX1 (RUNX family transcription factor 1)
- PAX1 (paired box 1)
- ERCC2 (ERCC excision repair 2, TFIIH core complex helicase subunit)
- TMPRSS3 (transmembrane serine protease 3)
- MCM2 (minichromosome maintenance complex component 2)
- MAP2K4 (mitogen-activated protein kinase kinase 4)
- ATP7B (ATPase copper transporting beta)
- ERBB2 (erb-b2 receptor tyrosine kinase 2)
- PTGS2 (prostaglandin-endoperoxide synthase 2)
- KPNA2 (karyopherin subunit alpha 2)
- SRD5A2 (steroid 5 alpha-reductase 2)
- RBM3 (RNA binding motif protein 3)
- FOS (Fos proto-oncogene, AP-1 transcription factor subunit)
- ZNF154 (zinc finger protein 154)
- OLFM4 (olfactomedin 4)
- GRHL2 (grainyhead like transcription factor 2)
- CCNA2 (cyclin A2)
- MKI67 (marker of proliferation Ki-67)
- GALNT3 (polypeptide N-acetylgalactosaminyltransferase 3)
- EGFR (epidermal growth factor receptor)
- TYMS (thymidylate synthetase)
- KLK7 (kallikrein related peptidase 7)
- DPYD (dihydropyrimidine dehydrogenase)
- ESR1 (estrogen receptor 1)
- BRCA2 (BRCA2 DNA repair associated)
- HSF1 (heat shock transcription factor 1)
- CDC20 (cell division cycle 20)
- CYGB (cytoglobin)
- CCNB1 (cyclin B1)
- NRP1 (neuropilin 1)
- CX3CL1 (C-X3-C motif chemokine ligand 1)
- SPDEF (SAM pointed domain containing ETS transcription factor)
- CDKN1A (cyclin dependent kinase inhibitor 1A)
- RARB (retinoic acid receptor beta)
- MCM5 (minichromosome maintenance complex component 5)
- GSTT1 (glutathione S-transferase theta 1)
- KLK11 (kallikrein related peptidase 11)
- CDKN1B (cyclin dependent kinase inhibitor 1B)
- FN1 (fibronectin 1)
- BCAT1 (branched chain amino acid transaminase 1)
- EPHA2 (EPH receptor A2)
- WFDC2 (WAP four-disulfide core domain 2)
- TNFSF10 (TNF superfamily member 10)
- SRSF3 (serine and arginine rich splicing factor 3)
- TIMP2 (TIMP metallopeptidase inhibitor 2)

Gene list: Ovarian low malignant potential tumor
